Organism: Homo sapiens
Source: Enrichr library Cancer Cell Line Encyclopedia
Set type: genes highly expressed in a cancer cell line relative to other lines
Resource: https://portals.broadinstitute.org/ccle/home

Genes (58):
- ADAMTS5 (ADAM metallopeptidase with thrombospondin type 1 motif 5)
- CCDC190 (coiled-coil domain containing 190)
- CCIN (calicin)
- CCL20 (C-C motif chemokine ligand 20)
- CCL28 (C-C motif chemokine ligand 28)
- CCNA1 (cyclin A1)
- CDH6 (cadherin 6)
- CFB (complement factor B)
- CLDN10 (claudin 10)
- COX7B2 (cytochrome c oxidase subunit 7B2)
- CSF3 (colony stimulating factor 3)
- CYGB (cytoglobin)
- FGF18 (fibroblast growth factor 18)
- FLG (filaggrin)
- FOLR3 (folate receptor gamma)
- FOXR2 (forkhead box R2)
- GP6 (glycoprotein VI platelet)
- HAPLN1 (hyaluronan and proteoglycan link protein 1)
- HDAC9 (histone deacetylase 9)
- IDO1 (indoleamine 2,3-dioxygenase 1)
- LGALS14 (galectin 14)
- LHX1 (LIM homeobox 1)
- LIN28A (lin-28 RNA binding posttranscriptional regulator A)
- LINC02915 (long independently transcribed non-coding RNA 2915)
- LOC100506577
- LOC100507408
- LOC339822
- LRRN1 (leucine rich repeat neuronal 1)
- LRRN4 (leucine rich repeat neuronal 4)
- MEOX1 (mesenchyme homeobox 1)
- MUC4 (mucin 4, cell surface associated)
- NAA11 (N-alpha-acetyltransferase 11, NatA catalytic subunit)
- NEGR1 (neuronal growth regulator 1)
- NRAD1 (non-coding RNA in the aldehyde dehydrogenase 1A pathway)
- NTNG1 (netrin G1)
- ODAPH (odontogenesis associated phosphoprotein)
- OPN4 (opsin 4)
- PI3 (peptidase inhibitor 3)
- PIP (prolactin induced protein)
- PORCN (porcupine O-acyltransferase)
- RASGRF1 (Ras protein specific guanine nucleotide releasing factor 1)
- REC8 (REC8 meiotic cohesin complex component)
- RFPL2 (ret finger protein like 2)
- SLC34A2 (solute carrier family 34 member 2)
- SLC4A11 (solute carrier family 4 member 11)
- SOX17 (SRY-box transcription factor 17)
- SPAG17 (sperm associated antigen 17)
- SPOCK2 (SPARC (osteonectin), cwcv and kazal like domains proteoglycan 2)
- SPON1 (spondin 1)
- ST6GAL2 (ST6 beta-galactoside alpha-2,6-sialyltransferase 2)
- SYNPO2L (synaptopodin 2 like)
- TLR8-AS1 (TLR8 antisense RNA 1)
- TNF (tumor necrosis factor)
- WFDC2 (WAP four-disulfide core domain 2)
- WNT10A (Wnt family member 10A)
- WNT7A (Wnt family member 7A)
- ZC3H12A (zinc finger CCCH-type containing 12A)
- ZNF32-AS3 (ZNF32 antisense RNA 3)

Gene set: SNU8 OVARY
